Organism: Drosophila melanogaster
Source: FlyBase gene groups

Members (6):
nrv3 CG5250 nrv2 CG33310 nrv1 CG11703

Gene group: Na[+]/k[+] transporting p-atpase - beta subunits (ATPB)
Identifier: FBgg0000713
Parent terms: subgroup of Na[+]/k[+] transporting p-atpase subunits (ATP-NK)
